Organism: Homo sapiens
Source: TISSUES (Jensen lab), knowledge channel; confidence from 1 to 5
Aspect: BrendaTissueOBO

Genes annotated directly: confidence 4, UniProtKB-RC (26):
- AAMDC (adipogenesis associated Mth938 domain containing)
- ACAP1 (ArfGAP with coiled-coil, ankyrin repeat and PH domains 1)
- ARHGAP5 (Rho GTPase activating protein 5)
- BKGD (beta-keto-L-gulonate decarboxylase)
- COMMD10 (COMM domain containing 10)
- COX16 (cytochrome c oxidase assembly factor COX16)
- DDX46 (DEAD-box helicase 46)
- EIF3K (eukaryotic translation initiation factor 3 subunit K)
- FKBP7 (FKBP prolyl isomerase 7)
- GTF2H2 (general transcription factor IIH subunit 2)
- IL36A (interleukin 36 alpha)
- MRPL42 (mitochondrial ribosomal protein L42)
- MRPS33 (mitochondrial ribosomal protein S33)
- NNAT (neuronatin)
- OCIAD1 (OCIA domain containing 1)
- OLA1 (Obg like ATPase 1)
- PRKAR1B (protein kinase cAMP-dependent type I regulatory subunit beta)
- PTTG1 (PTTG1 regulator of sister chromatid separation, securin)
- PTTG2 (pituitary tumor-transforming 2)
- RNFT1 (ring finger protein, transmembrane 1)
- SAR1B (secretion associated Ras related GTPase 1B)
- SGPL1 (sphingosine-1-phosphate lyase 1)
- TMEM14A (transmembrane protein 14A)
- TRAPPC4 (trafficking protein particle complex subunit 4)
- WDR83OS (WD repeat domain 83 opposite strand)
- ZNF432 (zinc finger protein 432)

Term: pituitary gland tumor cell
A benign tumor of the pituitary, the master gland that controls other glands and influences numerous body functions including growth. Although the tumor itself is not cancerous, it may affect pituitary function, and therefore may need to be removed.
Identifier: BTO:0001076
